Set: muc1
Organism: Homo sapiens
Source: Harmonizome dataset GeneRIF Biological Term Annotations
Set type: biological term
Association: gene-biological term associations from literature-supported statements describing functions of genes
Measurement: association by literature curation
mucin 1, cell surface associated. This gene encodes a membrane-bound protein that is a member of the mucin family. Mucins are O-glycosylated proteins that play an essential role in forming protective mucous barriers on epithelial surfaces. These proteins also play a role in intracellular signaling. This protein is expressed on the apical surface of epithelial cells that line the mucosal surfaces of many different tissues including lung, breast stomach and pancreas. This protein is proteolytically cleaved into alpha and beta subunits that form a heterodimeric complex. The N-terminal alpha subunit functions in cell-adhesion and the C-terminal beta subunit is involved in cell signaling. Overexpression, aberrant intracellular localization, and changes in glycosylation of this protein have been associated with carcinomas. This gene is known to contain a highly polymorphic variable number tandem repeats (VNTR) domain. Alternate splicing results in multiple transcript variants.[provided by RefSeq, Feb 2011] (NCBI Entrez Gene Database, 4582)

Genes (108):
- MAG (myelin associated glycoprotein)
- TLR3 (toll like receptor 3)
- AFP (alpha fetoprotein)
- CDC42 (cell division cycle 42)
- MAPK1 (mitogen-activated protein kinase 1)
- MUC1 (mucin 1, cell surface associated)
- CCND1 (cyclin D1)
- CTNND1 (catenin delta 1)
- MET (MET proto-oncogene, receptor tyrosine kinase)
- FUT1 (fucosyltransferase 1 (H blood group))
- KRT5 (keratin 5)
- ACP3 (acid phosphatase 3)
- MAPK8 (mitogen-activated protein kinase 8)
- ERBB2 (erb-b2 receptor tyrosine kinase 2)
- CAMLG (calcium modulating ligand)
- ZEB2 (zinc finger E-box binding homeobox 2)
- KRT20 (keratin 20)
- CALR (calreticulin)
- PSCA (prostate stem cell antigen)
- SELE (selectin E)
- ZAP70 (zeta chain of T cell receptor associated protein kinase 70)
- IL6 (interleukin 6)
- PLCE1 (phospholipase C epsilon 1)
- MUC5B (mucin 5B, oligomeric mucus/gel-forming)
- DAG1 (dystroglycan 1)
- RPS6KB1 (ribosomal protein S6 kinase B1)
- NRG1 (neuregulin 1)
- STAT3 (signal transducer and activator of transcription 3)
- TRIM29 (tripartite motif containing 29)
- GCNT1 (glucosaminyl (N-acetyl) transferase 1)
- CRKL (CRK like proto-oncogene, adaptor protein)
- ST6GALNAC1 (ST6 N-acetylgalactosaminide alpha-2,6-sialyltransferase 1)
- PIAS4 (protein inhibitor of activated STAT 4)
- CDH1 (cadherin 1)
- MYD88 (MYD88 innate immune signal transduction adaptor)
- PRKCD (protein kinase C delta)
- SRC (SRC proto-oncogene, non-receptor tyrosine kinase)
- MUC5AC (mucin 5AC, oligomeric mucus/gel-forming)
- KLK3 (kallikrein related peptidase 3)
- MUC4 (mucin 4, cell surface associated)
- PIK3CA (phosphatidylinositol-4,5-bisphosphate 3-kinase catalytic subunit alpha)
- TICAM1 (TIR domain containing adaptor molecule 1)
- FOXO3 (forkhead box O3)
- MUC6 (mucin 6, oligomeric mucus/gel-forming (gene/pseudogene))
- MMP1 (matrix metallopeptidase 1)
- TP63 (tumor protein p63)
- ALKBH2 (alkB homolog 2, alpha-ketoglutarate dependent dioxygenase)
- MAPK3 (mitogen-activated protein kinase 3)
- MUC8 (mucin 8)
- LCK (LCK proto-oncogene, Src family tyrosine kinase)
- TP53 (tumor protein p53)
- MIR551B (microRNA 551b)
- MUC2 (mucin 2, oligomeric mucus/gel-forming)
- SPRR2A (small proline rich protein 2A)
- NOS2 (nitric oxide synthase 2)
- CFTR (CF transmembrane conductance regulator)
- LGALS1 (galectin 1)
- FGFR3 (fibroblast growth factor receptor 3)
- INHBA (inhibin subunit beta A)
- GATA3 (GATA binding protein 3)
- PAEP (progestagen associated endometrial protein)
- CDH11 (cadherin 11)
- LGALS3 (galectin 3)
- STAT1 (signal transducer and activator of transcription 1)
- MIR141 (microRNA 141)
- CSK (C-terminal Src kinase)
- MIR145 (microRNA 145)
- EZH2 (enhancer of zeste 2 polycomb repressive complex 2 subunit)
- MIR424 (microRNA 424)
- S100A7 (S100 calcium binding protein A7)
- RELA (RELA proto-oncogene, NF-kB subunit)
- MME (membrane metalloendopeptidase)
- CAT (catalase)
- MIR200C (microRNA 200c)
- ENO2 (enolase 2)
- TNF (tumor necrosis factor)
- MSLN (mesothelin)
- CCN2 (cellular communication network factor 2)
- MMP13 (matrix metallopeptidase 13)
- ERBB3 (erb-b2 receptor tyrosine kinase 3)
- CASP8 (caspase 8)
- ICAM1 (intercellular adhesion molecule 1)
- JUP (junction plakoglobin)
- ADAM17 (ADAM metallopeptidase domain 17)
- ZEB1 (zinc finger E-box binding homeobox 1)
- ESR1 (estrogen receptor 1)
- EGFR (epidermal growth factor receptor)
- SLC7A5 (solute carrier family 7 member 5)
- IKBKB (inhibitor of nuclear factor kappa B kinase subunit beta)
- MUC16 (mucin 16, cell surface associated)
- TLR5 (toll like receptor 5)
- GALNT1 (polypeptide N-acetylgalactosaminyltransferase 1)
- CEACAM5 (CEA cell adhesion molecule 5)
- CAMP (cathelicidin antimicrobial peptide)
- SIGLEC9 (sialic acid binding Ig like lectin 9)
- KRT19 (keratin 19)
- ABL1 (ABL proto-oncogene 1, non-receptor tyrosine kinase)
- AKT1 (AKT serine/threonine kinase 1)
- CXCL8 (C-X-C motif chemokine ligand 8)
- IL10 (interleukin 10)
- LEF1 (lymphoid enhancer binding factor 1)
- NKX2-1 (NK2 homeobox 1)
- IGHA1 (immunoglobulin heavy constant alpha 1)
- CDX2 (caudal type homeobox 2)
- PPARG (peroxisome proliferator activated receptor gamma)
- SNAI1 (snail family transcriptional repressor 1)
- CTNNB1 (catenin beta 1)
- HIF1A (hypoxia inducible factor 1 subunit alpha)
